microRNA set: glutamate decarboxylase activity (GO:0004351)
Species: Mus musculus
Database: miEAA, GO Annotations indirect mature

microRNAs (25):
mmu-miR-129-2-3p, mmu-miR-342-3p, mmu-miR-5125, mmu-miR-295-3p, mmu-miR-302a-3p, mmu-miR-3110-5p, mmu-miR-129-1-3p, mmu-miR-337-5p, mmu-miR-1896, mmu-miR-105, mmu-miR-150-5p, mmu-miR-302d-3p, mmu-miR-294-3p, mmu-miR-340-5p, mmu-miR-377-3p, mmu-miR-129-5p, mmu-let-7b-5p, mmu-miR-5127, mmu-miR-302b-3p, mmu-miR-3064-5p, mmu-miR-3470a, mmu-miR-3087-3p, mmu-miR-3085-3p, mmu-miR-362-5p, mmu-miR-291a-3p
